Gene list: MP:0003449 abnormal intestinal goblet cell morphology
Species: Mus musculus
Database: Enrichr library MGI Mammalian Phenotype 2017
Set type: genes associated with a phenotype

Genes (31):
- Ltbp4 (latent transforming growth factor beta binding protein 4)
- Il4 (interleukin 4)
- Il13 (interleukin 13)
- Tcra (T cell receptor alpha chain)
- Mmp9 (matrix metallopeptidase 9)
- Agr2 (anterior gradient 2)
- Thra (thyroid hormone receptor alpha)
- Inpp5d (inositol polyphosphate-5-phosphatase D)
- Tcf7l2 (transcription factor 7 like 2, T cell specific, HMG box)
- Ctnnb1 (catenin beta 1)
- Il17re (interleukin 17 receptor E)
- Pglyrp2 (peptidoglycan recognition protein 2)
- Ncf1 (neutrophil cytosolic factor 1)
- Nherf1 (NHERF family PDZ scaffold protein 1)
- Elf3 (E74-like factor 3)
- Pglyrp3 (peptidoglycan recognition protein 3)
- Apc (APC, WNT signaling pathway regulator)
- Foxl1 (forkhead box L1)
- Map3k14 (mitogen-activated protein kinase kinase kinase 14)
- Tlr4 (toll-like receptor 4)
- Spdef (SAM pointed domain containing ets transcription factor)
- Myc (Myc proto-oncogene, bHLH transcription factor)
- Muc5ac (mucin 5, subtypes A and C, tracheobronchial/gastric)
- Map1lc3b (microtubule-associated protein 1 light chain 3 beta)
- Muc2 (mucin 2)
- Il5 (interleukin 5)
- Cbfa2t2 (CBFA2/RUNX1 translocation partner 2)
- Il9 (interleukin 9)
- Pglyrp1 (peptidoglycan recognition protein 1)
- Sav1 (salvador family WW domain containing 1)
- Cftr (CF transmembrane conductance regulator)
